Organism: Homo sapiens
Source: Harmonizome dataset DisGeNET Gene-Disease Associations
Set type: disease
Association: gene-disease associations curated from genetic association studies
Measurement: genetic association by data aggregation from genome-wide association and other genetic association studies

Genes (37):
- CCL1 (C-C motif chemokine ligand 1)
- CCL17 (C-C motif chemokine ligand 17)
- CCL18 (C-C motif chemokine ligand 18)
- CCL20 (C-C motif chemokine ligand 20)
- CCL22 (C-C motif chemokine ligand 22)
- CD274 (CD274 molecule)
- CD44 (CD44 molecule (IN blood group))
- CDKN2A (cyclin dependent kinase inhibitor 2A)
- CXCL8 (C-X-C motif chemokine ligand 8)
- GEM (GTP binding protein overexpressed in skeletal muscle)
- HLA-DQB1 (major histocompatibility complex, class II, DQ beta 1)
- HLA-DRB1 (major histocompatibility complex, class II, DR beta 1)
- HSPD1 (heat shock protein family D (Hsp60) member 1)
- IFNG (interferon gamma)
- IL10 (interleukin 10)
- IL4 (interleukin 4)
- KIR2DS1 (killer cell immunoglobulin like receptor, two Ig domains and short cytoplasmic tail 1)
- KIR3DL1 (killer cell immunoglobulin like receptor, three Ig domains and long cytoplasmic tail 1)
- KIR3DS1 (killer cell immunoglobulin like receptor, three Ig domains and short cytoplasmic tail 1)
- MIB1 (MIB E3 ubiquitin protein ligase 1)
- MKI67 (marker of proliferation Ki-67)
- MMP8 (matrix metallopeptidase 8)
- MRC1 (mannose receptor C-type 1)
- PEX1 (peroxisomal biogenesis factor 1)
- PEX3 (peroxisomal biogenesis factor 3)
- RBM45 (RNA binding motif protein 45)
- RHBDL1 (rhomboid like 1)
- RRBP1 (ribosome binding protein 1)
- SEC14L2 (SEC14 like lipid binding 2)
- TAP1 (transporter 1, ATP binding cassette subfamily B member)
- TIMP1 (TIMP metallopeptidase inhibitor 1)
- TLR2 (toll like receptor 2)
- TLR4 (toll like receptor 4)
- TMC6 (transmembrane channel like 6)
- TP53 (tumor protein p53)
- VEGFA (vascular endothelial growth factor A)
- XIAP (X-linked inhibitor of apoptosis)

Gene set: Recurrent Respiratory Papillomatosis
Link: https://www.disgenet.org/browser/0/1/0/C1168198
